Organism: Homo sapiens
Source: ChEA3 tissue library, adipose
Content: genes co-expressed with the factor in samples of this tissue

Co-expressed genes (300):
NXF2, DGAT2L7P, DLK1, HS6ST3, NFYAP1, EEF1A2, KRT86, TAS2R38, MAGEA2, MRPL45P1, SAGE1, MAGEA5P, CYP2S1, NR1H4, VENTXP5, NKX2-4, RAC1P9, HOMER2P1, PPM1E, LHX1, CT45A8, AC133551.1, ENPP7, IL6ST, RP11-402P6.12,
ASNSP1, FAM8A2P, C4B_2, FBXL21P, CT45A5, MAGEA10, CD44, PASD1, CSAG4, TPTE, RP11-341D18.2, PIEZO2, CT45A9, CT45A10, NF1P10, TP53TG3C, STRA6, CXorf49, CXorf49B, PRAME, CH17-60O17.1, PRDM13, MAGEA3, IGHV3-41, CTBP2P1,
SLC27A6, GRAMD4P4, MAGEA11, CSAG1, MAGEA12, KRT8P30, EN2, BPIFA2, CSAG2, CH17-53B9.2, MAGEC1, IGHV3-38, CFHR4, HPS3, FZD9, TUFMP1, TNFSF11, FAM133A, CELSR1, CACNG6, TOX2, CTD-2134P3.2, HSPA5, MCIDAS, MED15P1,
HS6ST2, HSPA9, RP11-462H3.2, MAGEC2, TYRP1, IGHVII-44-2, CT83, AB019438.66, IGHV3-33-2, RP11-402P6.13, CIMIP2C, MAGEA6, TSPY5P, GAGE12F, GAGE12G, RP11-810K23.7, RP11-570J4.1, HYOU1, RP11-589M2.1, DSCR8, NOX3, BAGE5, GTF2IP6, NLRP4, SLC25A24P2,
TMEM82, MAGEA1, RP11-313M3.1, SSX6P, POTEA, CSAG3, CLPSL2, RP11-215A19.2, FOXR2, IGHV3-47, NKX2-6, IGHVII-33-1, CTC-422A18.2, ETV4, BAGE2, KRT81, HERC2P10, RP11-540B6.3, ABCC4, GDF1, RP11-160N1.8, CHGB, UQCRHP4, HLA-DRB9, MEIOB,
SEL1L3, CACNG7, GAGE12C, GAGE12D, FAM90A16, PAGE1, AC103563.4, GABRA2, IGHV7-40, BAZ1B, AMMECR1LP1, FAM90A9, TEX13C, HTR7, HOXD13, GAGE2A, CYP26A1, ARL14EPL, HLA-A, GALNT9, XAGE1A, CT45A1, CDH13, RP11-34H11.3, ACY3,
PLEKHG4B, HTR2C, DSCR4, GAGE1, GABRA3, RP11-408E5.4, TP53TG3F, KCNH3, CH17-60O17.11, IGHVII-44-2D, OSMR, ITGA2, SELENOV, MAGEA2B, GAGE2E, TRPA1, IGHVIII-38-1, RNF24, C1QL1, RP11-540B6.2, NT5C1A, CT45A3, ZNF853, OR7E122P, LZTS1,
IGHV1-45, GAGE13, NBPF6, PDZD4, UGT3A2, PDIA4, ICAM5, VANGL2, F7, ANKRD63, NBPF4, GTSF1, FBLL1, AARS1, WARS1, RPSAP46, OR51B4, GAPDHP14, RPS6P8, PRNP, B3GNT3, MDK, RP11-1281K21.3, CNNM1, DNAJC3,
TEX55, NEFH, HOXB9, CCNJL, RNF212, ITGA3, AGRN, RP11-34H11.6, GSTM3P1, RDX, OR52E6, CFAP77, SEPTIN4, KRT8P7, H4C7, NSUN7, FTLP12, C3orf80, DZIP1, L1CAM, RP11-655G22.2, TMX4, FAM169A, DLX4, COL26A1,
RP11-133N21.12, ASNS, RP11-51L5.4, ALX4, COLEC10, TFAP2A, TDRD9, IGHVII-30-1, H2AC9P, CTD-2269E23.3, KCNK9, POU4F1, KCNK17, HCN2, PLAAT4, AHRR, RP11-114H23.3, GZMM, DUX4L33, SPZ1, AP003385.2, DLL3, SSX9P, OOEP, CTB-164L20.1,
RP11-255A11.4, NPBWR1, WNT6, TRIB3, PSAT1, LEMD1, AC103563.2, IGLON5, CGB3, FAM27E2, CENPIP1, AL589743.1, AL008723.1, HCG4, MAGEB6B, RP11-1137G4.4, RBCK1, ADGRE1, IGHVII-31-1, GAGE12J, AC005336.5, UGGT2, DNAAF3, SSU72P1, RP11-343C2.10,
USP24P1, HMGB1P38, NOTUM, RP1-273G13.2, RP11-485B17.10, LYPD6B, TES, TM9SF2, FAM163B, AL356585.1, AL356585.2, OLIG2, GANAB, RP11-167P23.2, MGAT5B, LA16C-360H6.2, UBXN10, RP11-1059L18.1, COX6CP13, GBX1, HPCAL1, LRRC8D, DUSP9, CH17-39B16.5, IGSF3

Transcription factor: NEUROG2 (neurogenin 2)
